Organism: Homo sapiens
Source: Harmonizome dataset GO Cellular Component Annotations 2025
Set type: cellular component
Association: gene-cellular component associations from curated gene annotations
Measurement: association by literature curation

Genes (9):
- IRAG1 (inositol 1,4,5-triphosphate receptor associated 1)
- ATP2A2 (ATPase sarcoplasmic/endoplasmic reticulum Ca2+ transporting 2)
- ATP2A1 (ATPase sarcoplasmic/endoplasmic reticulum Ca2+ transporting 1)
- ITPR1 (inositol 1,4,5-trisphosphate receptor type 1)
- ATP2A3 (ATPase sarcoplasmic/endoplasmic reticulum Ca2+ transporting 3)
- EHD1 (EH domain containing 1)
- ITPR3 (inositol 1,4,5-trisphosphate receptor type 3)
- DMTN (dematin actin binding protein)
- ITPR2 (inositol 1,4,5-trisphosphate receptor type 2)

Gene set: platelet dense tubular network membrane
The lipid bilayer surrounding the platelet dense tubular network. (Gene Ontology, GO_0031095)
Link: http://amigo.geneontology.org/amigo/term/GO:0031095
